Organism: Candida albicans SC5314
Source: Gene Ontology annotations
Aspect: molecular function
Evidence codes: IBA biological aspect of ancestor; IMP mutant phenotype

Genes annotated directly (1):
- CCS1: enables, IMP PMID:24043471; IBA

GO term: superoxide dismutase copper chaperone activity
A copper chaperone activity that specifically delivers copper to the Cu-Zn superoxide dismutase, to activate superoxide dismutase activity.
Identifier: GO:0016532
Synonyms: superoxide dismutase copper carrier activity
Parent terms: is a copper chaperone activity
